Organism: Homo sapiens
Source: Probes & Drugs

Targets (6):
- DYRK1A (dual specificity tyrosine phosphorylation regulated kinase 1A): biochemical pActivity 6.22
- CLK1 (CDC like kinase 1): biochemical pActivity 6.41
- CLK2 (CDC like kinase 2): biochemical pActivity 6.26
- CDK2 (cyclin dependent kinase 2): inhibitor; biochemical pActivity 6.66
- CDK5 (cyclin dependent kinase 5): inhibitor; biochemical pActivity 5.61
- CDK1 (cyclin dependent kinase 1): inhibitor; biochemical pActivity 7.33

Compound: Ro-3306
